GO term: carnosine biosynthetic process
Species: Bos taurus
Database: Gene Ontology annotations
Description: The chemical reactions and pathways resulting in the formation of the dipeptide beta-alanyl-L-histidine (carnosine).
Identifier: GO:0035499
Synonyms: carnosine anabolism; carnosine biosynthesis; carnosine formation; carnosine synthesis
Parent terms: is a amino acid biosynthetic process; is a carnosine metabolic process; is a carboxylic acid biosynthetic process
Aspect: biological process
Evidence codes: IBA biological aspect of ancestor; IEA electronic annotation

Genes annotated directly (1):
- CARNS1 (carnosine synthase 1): involved in, IEA; IBA
